Organism: Saccharomyces cerevisiae
Source: YeastEnrichr library GO Molecular Function 2018
Set type: genes annotated to a Gene Ontology molecular function

Genes (20):
- ALY1 (Aly1p)
- ALY2 (Aly2p)
- ART5 (Art5p)
- CDC53 (cullin CDC53)
- CSR2 (Csr2p)
- CUL3 (cullin CUL3)
- ECM21 (Ecm21p)
- LDB19 (Ldb19p)
- NPL4 (nuclear protein localization protein 4)
- ROD1 (Rod1p)
- ROG3 (Rog3p)
- RPL40A (ubiquitin-60S ribosomal protein eL40 RPL40A fusion protein)
- RPL40B (ubiquitin-60S ribosomal protein eL40 RPL40B fusion protein)
- RPS31 (ubiquitin-40S ribosomal protein eS31 RPS31 fusion protein)
- RUB1 (NEDD8 family protein RUB1)
- SNA2 (Sna2p)
- SNA3 (Sna3p)
- UBC4 (E2 ubiquitin-conjugating protein UBC4)
- UBC5 (E2 ubiquitin-conjugating protein UBC5)
- YIL001W (uncharacterized protein)

Set: ubiquitin-like protein ligase binding (GO:0044389)
